# purine ribonucleoside monophosphate biosynthetic process

Organism: Danio rerio
Source: Gene Ontology annotations
Aspect: biological process
Evidence codes: IEA electronic annotation

The chemical reactions and pathways resulting in the formation of purine ribonucleoside monophosphate, a compound consisting of a purine base linked to a ribose sugar esterified with phosphate on the sugar.

Genes annotated directly: involved in, IEA (5):
ada, adsl, ampd2a, ampd2b, ampd3a

Further genes annotated to more specific terms (11):
adss1, adss2, adss2l, gmps, impdh1a, impdh1b, impdh2, paics, pfas, prtfdc1a, si:dkey-261j15.2

Identifier: GO:0009168
Synonyms: purine ribonucleoside monophosphate anabolism; purine ribonucleoside monophosphate biosynthesis; purine ribonucleoside monophosphate formation; purine ribonucleoside monophosphate synthesis
Parent terms: is a purine nucleoside monophosphate biosynthetic process; is a ribonucleoside monophosphate biosynthetic process; is a purine ribonucleoside monophosphate metabolic process
Child terms with annotated genes: AMP biosynthetic process (4); GMP biosynthetic process (5); IMP biosynthetic process (8)
